cellular respiration (GO:0045333)
Drosophila melanogaster, FlyEnrichr library GO Biological Process 2018

Set type: genes annotated to a Gene Ontology biological process

Genes (34):
- CG43346 (uncharacterized protein)
- CG5214 (uncharacterized protein)
- CG9410 (uncharacterized protein)
- Cox10 (Cytochrome c oxidase assembly factor 10)
- Cox11 (Cytochrome c oxidase copper chaperone COX11)
- COX6AL (Cytochrome c oxidase subunit 6A-like)
- D2hgdh (D-2-hydroxyglutaric acid dehydrogenase)
- Etf-QO (Electron transfer flavoprotein-ubiquinone oxidoreductase)
- HDAC1 (Histone deacetylase 1)
- HDAC6 (Histone deacetylase 6)
- l(3)87Df (lethal (3) 87Df)
- levy (levy)
- ND-13A (NADH dehydrogenase (ubiquinone) 13 kDa A subunit)
- ND-20 (NADH dehydrogenase (ubiquinone) 20 kDa subunit)
- ND-20L (NADH dehydrogenase (ubiquinone) 20 kDa subunit-like)
- ND-23 (NADH dehydrogenase (ubiquinone) 23 kDa subunit)
- ND-24 (NADH dehydrogenase (ubiquinone) 24 kDa subunit)
- ND-24L (NADH dehydrogenase (ubiquinone) 24 kDa subunit-like)
- ND-75 (NADH dehydrogenase (ubiquinone) 75 kDa subunit)
- NP15
- ox (oxen)
- Rim2 (Replication in mitochondria 2)
- SdhA (Succinate dehydrogenase, subunit A (flavoprotein))
- SdhAL (Succinate dehydrogenase, subunit A (flavoprotein)-like)
- SdhB (Succinate dehydrogenase, subunit B (iron-sulfur))
- SdhBL (Succinate dehydrogenase, subunit B (iron-sulfur)-like)
- Sirup (Starvation-upregulated protein)
- Slimp (Seryl-tRNA synthetase-like insect mitochondrial protein)
- Suv3 (Suv3 helicase)
- UQCR-11 (Ubiquinol-cytochrome c reductase 11 kDa subunit)
- UQCR-11L (Ubiquinol-cytochrome c reductase 11 kDa subunit-like)
- UQCR-14 (Ubiquinol-cytochrome c reductase 14 kDa subunit)
- UQCR-14L (Ubiquinol-cytochrome c reductase 14 kDa subunit-like)
- UQCR-C1 (Ubiquinol-cytochrome c reductase core protein 1)
